Buthacus macrocentrus: curated Gene Ontology annotations
Source: UniProt-GOA
Evidence codes: EXP inferred from experiment

extracellular region (cellular component, GO:0005576)
- P0DJH8 (Alpha-toxin Bu1): located in, EXP PMID:22245624
